# cell-cell fusion

Organism: Homo sapiens
Source: miEAA, miRPathDB GO Biological process mature

microRNAs (2):
hsa-miR-124-3p, hsa-miR-34a-5p
